# myosin binding

Organism: Drosophila melanogaster
Source: Gene Ontology annotations
Aspect: molecular function
Evidence codes: IBA biological aspect of ancestor; IDA direct assay; IGI genetic interaction; IPI physical interaction; TAS traceable author statement

Binding to a myosin; myosins are any of a superfamily of molecular motor proteins that bind to actin and use the energy of ATP hydrolysis to generate force and movement along actin filaments.

Genes annotated directly (33):
- mira (miranda): enables, IPI with jar PMID:12586070
- Socs16D (Suppressor of Cytokine Signaling at 16D): enables, IPI with Myo10A PMID:18045836
- tgo (tango): enables, IPI with Myo10A PMID:18045836
- CG2765 (uncharacterized protein): enables, IPI with Myo10A PMID:18045836
- alphaTub84D (alpha-Tubulin at 84D): enables, IPI with Myo10A PMID:18045836
- Bap60 (Brahma associated protein 60kD): enables, IPI with Myo10A PMID:18045836
- Hsp26 (Heat shock protein 26): enables, IPI with Myo10A PMID:18045836
- smg (smaug): enables, IPI with Myo10A PMID:18045836
- CG6834 (uncharacterized protein): enables, IPI with Myo10A PMID:18045836
- scra (scraps): enables, IDA PMID:15496454
- milt (milton): enables, IPI with Myo10A PMID:18045836; IBA
- shg (shotgun): enables, IPI with Myo10A PMID:18045836
- M7BP (Myosin-7a binding protein): enables, IDA (has input ck) PMID:33495456
- CG18135 (uncharacterized protein): enables, IPI with Myo10A PMID:18045836
- l(2)gl (lethal (2) giant larvae): enables, IGI with zip PMID:11117748
- ENGase (Endo-beta-N-acetylglucosaminidase): enables, IPI with Myo10A PMID:18045836
- Fip1 (Factor interacting with poly(A) polymerase 1): enables, IPI with Myo10A PMID:18045836
- RpL34a (Ribosomal protein L34a): enables, IPI with Myo10A PMID:18045836
- Mlc-c (Myosin light chain cytoplasmic): enables, IPI with didum PMID:16917818
- Nedd4 (Nedd4): enables, IPI with Myo10A PMID:18045836
- crp (cropped): enables, IPI with Myo10A PMID:18045836
- aPKC (atypical protein kinase C): enables, IPI with Myo10A PMID:18045836
- Eb1 (Eb1): enables, IPI with Myo10A PMID:18045836
- RpL23 (Ribosomal protein L23): enables, IPI with Myo10A PMID:18045836
- Kap-alpha3 (karyopherin alpha3): enables, IPI with Myo10A PMID:18045836
- Cpsf160 (Cleavage and polyadenylation specificity factor 160): enables, IPI with Myo10A PMID:18045836
- CG2258 (uncharacterized protein): enables, IPI with Myo10A PMID:18045836
- inc (insomniac): enables, IPI with Myo10A PMID:18045836
- Sans (Scaffold protein containing ankyrin repeats and SAM domain): enables, IPI with ck PMID:27331610
- Cad99C (Cadherin 99C): enables, IPI with ck PMID:25236597
- elgi (early girl): enables, IPI with Myo10A PMID:18045836
- Kat60 (Katanin 60): enables, IPI with Myo10A PMID:18045836
- inaD (inactivation no afterpotential D): enables, TAS PMID:11707492

Further genes annotated to more specific terms (18):
- asp (abnormal spindle)
- Cam (Calmodulin)
- didum (dilute class unconventional myosin)
- Acam (Androcam)
- zip (zipper)
- jar (jaguar)
- Patj (patj)
- Rab3 (Rab3)
- Rab10 (Rab10)
- ck (crinkled)
- mib2 (mind bomb 2)
- Mlc1 (Myosin alkali light chain 1)
- CG33098 (uncharacterized protein)
- Mlc2 (Myosin light chain 2)
- CG14079 (uncharacterized protein)
- sqh (spaghetti squash)
- CLIP-190 (Cytoplasmic linker protein 190)
- Tomosyn (tomosyn)

Identifier: GO:0017022
Parent terms: is a cytoskeletal protein binding
Child terms with annotated genes: myosin III binding (1); myosin V binding (3); myosin light chain binding (8); myosin heavy chain binding (9); myosin II binding (4); myosin VI binding (4)
